Gene list: PMC6145927-41467 2018 5729 MOESM6 ESM.xlsx-Chromatin Modifier Genesets-SCIBETTA KDM5B TARGETS DN
Species: Homo sapiens
Database: Enrichr library Rummagene signatures
Study: PMC6145927
Set type: gene sets mined from supplementary tables of open-access papers
Resource: https://rummagene.com/

Labelled down (78):
- SNRPG (small nuclear ribonucleoprotein polypeptide G)
- PSIP1 (PC4 and SRSF1 interacting protein 1)
- SOX9 (SRY-box transcription factor 9)
- EPB41L1 (erythrocyte membrane protein band 4.1 like 1)
- SPTSSA (serine palmitoyltransferase small subunit A)
- AP4S1 (adaptor related protein complex 4 subunit sigma 1)
- SMC5 (structural maintenance of chromosomes 5)
- FBXO5 (F-box protein 5)
- FJX1 (four-jointed box kinase 1)
- KIF2C (kinesin family member 2C)
- SMARCA2 (SWI/SNF related BAF chromatin remodeling complex subunit ATPase 2)
- PBK (PDZ binding kinase)
- MT1X (metallothionein 1X)
- CCNB1 (cyclin B1)
- RAB3GAP2 (RAB3 GTPase activating non-catalytic protein subunit 2)
- LRCH4 (leucine rich repeats and calponin homology domain containing 4)
- NMB (neuromedin B)
- IVNS1ABP (influenza virus NS1A binding protein)
- LGALS3BP (galectin 3 binding protein)
- SERINC5 (serine incorporator 5)
- PSME3 (proteasome activator subunit 3)
- HMMR (hyaluronan mediated motility receptor)
- PPOX (protoporphyrinogen oxidase)
- BRCA1 (BRCA1 DNA repair associated)
- ECT2 (epithelial cell transforming 2)
- CAV1 (caveolin 1)
- MT2A (metallothionein 2A)
- PSD3 (pleckstrin and Sec7 domain containing 3)
- PIR (pirin)
- CYB5A (cytochrome b5 type A)
- OIP5 (Opa interacting protein 5)
- TOP2A (DNA topoisomerase II alpha)
- SCNN1A (sodium channel epithelial 1 subunit alpha)
- PDE3B (phosphodiesterase 3B)
- ITGB1BP1 (integrin subunit beta 1 binding protein 1)
- CDCA3 (cell division cycle associated 3)
- NOL3 (nucleolar protein 3)
- RECQL (RecQ like helicase)
- CDK1 (cyclin dependent kinase 1)
- ISG15 (ISG15 ubiquitin like modifier)
- PLS3 (plastin 3)
- PRPS1 (phosphoribosyl pyrophosphate synthetase 1)
- AURKA (aurora kinase A)
- IGFBP2 (insulin like growth factor binding protein 2)
- TTK (TTK protein kinase)
- UBR7 (ubiquitin protein ligase E3 component n-recognin 7)
- FABP5 (fatty acid binding protein 5)
- EIF5B (eukaryotic translation initiation factor 5B)
- SNRPGP15 (small nuclear ribonucleoprotein polypeptide G pseudogene 15)
- JADE2 (jade family PHD finger 2)
- PHF20 (PHD finger protein 20)
- KLHL27 (kelch like family member 27)
- FABP5P3 (fatty acid binding protein 5 pseudogene 3)
- REEP1 (receptor accessory protein 1)
- SWAP70 (switching B cell complex subunit SWAP70)
- GAL (galanin and GMAP prepropeptide)
- NEDD9 (neural precursor cell expressed, developmentally down-regulated 9)
- ARL6IP5 (ARF like GTPase 6 interacting protein 5)
- SNRPD1 (small nuclear ribonucleoprotein D1 polypeptide)
- ASF1A (anti-silencing function 1A histone chaperone)
- NDC80 (NDC80 kinetochore complex component)
- GCA (grancalcin)
- TUBB (tubulin beta class I)
- TMEM14A (transmembrane protein 14A)
- HACD1 (3-hydroxyacyl-CoA dehydratase 1)
- DHCR24 (24-dehydrocholesterol reductase)
- KDM5B (lysine demethylase 5B)
- NCAPH (non-SMC condensin I complex subunit H)
- DPY19L1 (dpy-19 like C-mannosyltransferase 1)
- BUB1B (BUB1 mitotic checkpoint serine/threonine kinase B)
- HSD17B8 (hydroxysteroid 17-beta dehydrogenase 8)
- FHL1 (four and a half LIM domains 1)
- DLGAP5 (DLG associated protein 5)
- SS18 (SS18 subunit of BAF chromatin remodeling complex)
- INSIG1 (insulin induced gene 1)
- MCAM (melanoma cell adhesion molecule)
- LIMCH1 (LIM and calponin homology domains 1)
- BUB3 (BUB3 mitotic checkpoint protein)
